# heterotrimeric G-protein complex

Organism: Candidozyma auris
Source: Gene Ontology annotations
Aspect: cellular component
Evidence codes: IEA electronic annotation

Any of a family of heterotrimeric GTP-binding and hydrolyzing proteins; they belong to a superfamily of GTPases that includes monomeric proteins such as EF-Tu and RAS. Heterotrimeric G-proteins consist of three subunits; the alpha subunit contains the guanine nucleotide binding site and possesses GTPase activity; the beta and gamma subunits are tightly associated and function as a beta-gamma heterodimer; extrinsic plasma membrane proteins (cytoplasmic face) that function as a complex to transduce signals from G protein-coupled receptors to an effector protein.

Genes annotated directly (1):
- GPA2 (guanine nucleotide-binding protein subunit alpha): part of, IEA

Identifier: GO:0005834
Parent terms: is a plasma membrane protein complex; is a GTPase complex; part of extrinsic component of cytoplasmic side of plasma membrane
